# gga-miR-458a-5p

Organism: Gallus gallus
Source: miRDB v6.0
Method: targets predicted by MirTarget, scored from 50 to 100; a score above 80 is most likely real

Predicted targets, score 80 to 90 (4):
GAS2, NPNT, QSOX2, RC3H2

Transcript models since retired from RefSeq, score 80 or more (4):
XM_004945983, XM_015286176, XM_015286177, XM_015286178
